PUSL1 (Homo sapiens): relations recorded in MSigDB transcription factor motif sets

PUSL1 has its expression controlled by SP1; TFDP1.